Acsm2
Mus musculus, miEAA, miRTarBase mature

microRNAs (19):
- mmu-miR-466d-5p
- mmu-miR-695
- mmu-miR-1843a-5p
- mmu-miR-362-3p
- mmu-miR-7a-5p
- mmu-miR-126a-5p
- mmu-miR-466i-5p
- mmu-miR-466k
- mmu-miR-882
- mmu-miR-3473a
- mmu-miR-1912-3p
- mmu-miR-7b-5p
- mmu-miR-329-3p
- mmu-miR-466l-5p
- mmu-miR-542-3p
- mmu-miR-3100-3p
- mmu-miR-1964-5p
- mmu-miR-185-5p
- mmu-miR-5123
